Set: regulation of fibroblast growth factor receptor signaling pathway
Species: Homo sapiens
Database: Harmonizome dataset GO Biological Process Annotations 2025
Description: Any process that modulates the frequency, rate or extent of fibroblast growth factor receptor signaling pathway activity. (Gene Ontology, GO_0040036)
Link: http://amigo.geneontology.org/amigo/term/GO:0040036
Set type: biological process
Association: gene-biological process associations from curated gene annotations
Measurement: association by literature curation

Genes (22):
- OTX2 (orthodenticle homeobox 2)
- NRXN1 (neurexin 1)
- FGF13 (fibroblast growth factor 13)
- DSTYK (dual serine/threonine and tyrosine protein kinase)
- NOG (noggin)
- CREB3L1 (cAMP responsive element binding protein 3 like 1)
- PRKD2 (protein kinase D2)
- SHISA2 (shisa family member 2)
- SPRY1 (sprouty RTK signaling antagonist 1)
- THBS1 (thrombospondin 1)
- SPRY2 (sprouty RTK signaling antagonist 2)
- SMOC2 (SPARC related modular calcium binding 2)
- APLN (apelin)
- SPRY3 (sprouty RTK signaling antagonist 3)
- SPRY4 (sprouty RTK signaling antagonist 4)
- LRIT3 (leucine rich repeat, Ig-like and transmembrane domains 3)
- GPC1 (glypican 1)
- NPTN (neuroplastin)
- FGFBP3 (fibroblast growth factor binding protein 3)
- ITGB1 (integrin subunit beta 1)
- SULF2 (sulfatase 2)
- SULF1 (sulfatase 1)
